McKusick-Kaufman syndrome
Homo sapiens, Orphanet rare diseases and associated genes

A rare genetic syndrome with multiple congenital anomalies characterized by urogenital malformations, mainly hydrometrocolpos (HMC) in females, postaxial polydactyly (PAP) and congenital heart disease (CHD). The disorder is allelic with Bardet-Biedl syndrome 6 (BBS6).

Identifier: ORPHA:2473
Parent terms: is a Multiple congenital anomalies/dysmorphic syndrome without intellectual disability; is a Genetic multiple congenital anomalies/dysmorphic syndrome without intellectual disability; is a Renal ciliopathy; is a Retinal ciliopathy due to mutation in Bardet-Biedl gene

Associated genes (1):
- MKKS (MKKS centrosomal shuttling protein): disease-causing germline mutation(s), PMID:20301675
